# SU-DHL-4

Organism: Homo sapiens
Source: Harmonizome dataset Sanger Dependency Map Cancer Cell Line Proteomics
Set type: cell line
Association: gene-cell line associations by differential expression of genes across cell lines
Measurement: protein expression by mass spectrometry

cell line derived from B-Cell Non-Hodgkin's Lymphoma Metastasis (Cell Model Passports, SIDM00405)

Higher abundance (98):
- MTA3 (metastasis associated 1 family member 3)
- PIH1D1 (PIH1 domain containing 1)
- TERF2IP (TERF2 interacting protein)
- DNMT1 (DNA methyltransferase 1)
- UBE2O (ubiquitin conjugating enzyme E2 O)
- POLE3 (DNA polymerase epsilon 3, accessory subunit)
- ERVK-5 (endogenous retrovirus group K member 5)
- FKBP4 (FKBP prolyl isomerase 4)
- HSPH1 (heat shock protein family H (Hsp110) member 1)
- BPNT1 (3'(2'), 5'-bisphosphate nucleotidase 1)
- SRPK1 (SRSF protein kinase 1)
- MBD2 (methyl-CpG binding domain protein 2)
- CUL3 (cullin 3)
- PSMG2 (proteasome assembly chaperone 2)
- HDDC2 (HD domain containing 2)
- ACADM (acyl-CoA dehydrogenase medium chain)
- PAK2 (p21 (RAC1) activated kinase 2)
- FKBP15 (FKBP prolyl isomerase family member 15)
- CFAP47 (cilia and flagella associated protein 47)
- MROH2B (maestro heat like repeat family member 2B)
- UGP2 (UDP-glucose pyrophosphorylase 2)
- PXK (PX domain containing serine/threonine kinase like)
- SAMHD1 (SAM and HD domain containing deoxynucleoside triphosphate triphosphohydrolase 1)
- NTF3 (neurotrophin 3)
- CLASP2 (cytoplasmic linker associated protein 2)
- UBL5 (ubiquitin like 5)
- RPAP3 (RNA polymerase II associated protein 3)
- MAPRE2 (microtubule associated protein RP/EB family member 2)
- HSPA14 (heat shock protein family A (Hsp70) member 14)
- ARHGEF7 (Rho guanine nucleotide exchange factor 7)
- EIF4A2 (eukaryotic translation initiation factor 4A2)
- CAV2 (caveolin 2)
- RAD51AP1 (RAD51 associated protein 1)
- BRCA2 (BRCA2 DNA repair associated)
- AHSA1 (activator of HSP90 ATPase activity 1)
- EPS15 (epidermal growth factor receptor pathway substrate 15)
- PCBP2 (poly(rC) binding protein 2)
- SLC6A16 (solute carrier family 6 member 16)
- SERF2 (small EDRK-rich factor 2)
- SOD1 (superoxide dismutase 1)
- UPF2 (UPF2 regulator of nonsense mediated mRNA decay)
- ARHGEF12 (Rho guanine nucleotide exchange factor 12)
- CDV3 (CDV3 homolog)
- CDC123 (cell division cycle 123)
- SKA3 (spindle and kinetochore associated complex subunit 3)
- PLEKHF1 (pleckstrin homology and FYVE domain containing 1)
- KBTBD8 (kelch repeat and BTB domain containing 8)
- ATF7 (activating transcription factor 7)
- PIK3AP1 (phosphoinositide-3-kinase adaptor protein 1)
- PLEKHF2 (pleckstrin homology and FYVE domain containing 2)
- TPP2 (tripeptidyl peptidase 2)
- NT5C3A (5'-nucleotidase, cytosolic IIIA)
- GABARAPL2 (GABA type A receptor associated protein like 2)
- GGA2 (golgi associated, gamma adaptin ear containing, ARF binding protein 2)
- DNAJC2 (DnaJ heat shock protein family (Hsp40) member C2)
- RFTN1 (raftlin, lipid raft linker 1)
- RNF126 (ring finger protein 126)
- CSK (C-terminal Src kinase)
- UCHL3 (ubiquitin C-terminal hydrolase L3)
- ZRANB2 (zinc finger RANBP2-type containing 2)
- PBK (PDZ binding kinase)
- HSPA8 (heat shock protein family A (Hsp70) member 8)
- REL (REL proto-oncogene, NF-kB subunit)
- RPIA (ribose 5-phosphate isomerase A)
- AKAP13 (A-kinase anchoring protein 13)
- TXNL1 (thioredoxin like 1)
- DBNL (drebrin like)
- KPNA3 (karyopherin subunit alpha 3)
- CRLF3 (cytokine receptor like factor 3)
- LYPLA1 (lysophospholipase 1)
- TCEA1 (transcription elongation factor A1)
- RFC1 (replication factor C subunit 1)
- TBCC (tubulin folding cofactor C)
- CCDC124 (coiled-coil domain containing 124)
- ACAP2 (ArfGAP with coiled-coil, ankyrin repeat and PH domains 2)
- LAP3 (leucine aminopeptidase 3)
- SWAP70 (switching B cell complex subunit SWAP70)
- ATXN10 (ataxin 10)
- DNLZ (DNL-type zinc finger)
- PPP6R1 (protein phosphatase 6 regulatory subunit 1)
- GEMIN5 (gem nuclear organelle associated protein 5)
- UBE2V2 (ubiquitin conjugating enzyme E2 V2)
- PAIP2 (poly(A) binding protein interacting protein 2)
- PRPSAP2 (phosphoribosyl pyrophosphate synthetase associated protein 2)
- LARP4 (La ribonucleoprotein 4)
- STK4 (serine/threonine kinase 4)
- PLS1 (plastin 1)
- RASSF2 (Ras association domain family member 2)
- METAP2 (methionyl aminopeptidase 2)
- PCBP1 (poly(rC) binding protein 1)
- PCIF1 (phosphorylated CTD interacting factor 1)
- ELF1 (E74 like ETS transcription factor 1)
- ZFAND6 (zinc finger AN1-type containing 6)
- SERPINB9 (serpin family B member 9)
- DCK (deoxycytidine kinase)
- HK2 (hexokinase 2)
- EEPD1 (endonuclease/exonuclease/phosphatase family domain containing 1)
- PPAT (phosphoribosyl pyrophosphate amidotransferase)

Lower abundance (100):
AASS, ABHD10, AGTRAP, AHCYL1, ALG5, ANXA2, AP2M1, AP3M2, APMAP, APOL2, ATF4, BCAP31, C1orf174, CALCOCO2, CANX, CLCN7, COL5A1, CORO1B, CPOX, CTSD, DDX55, DENND4C, DMAP1, DNAJC11, DNASE2,
DRC11, ECHS1, ELMOD2, FH, FLNA, FNDC3A, FRRS1, FSCN1, GADD45GIP1, GALNT2, GANAB, GLT8D1, GNS, GOLGA2, GPD2, GSKIP, HLA-G, HNRNPU, HSDL2, HSP90B1, HSPA13, HSPB1, IARS2, IVD, LEMD2,
LMNA, LOC100131795, LOC101929615, LOC105377329, MACROD1, MAGED2, MAVS, MBTD1, MCM3AP, MECP2, MED1, METTL9, MIA3, MRPL11, MRPL16, MRPL19, MRPL24, MRPL37, MRPL38, MRPL40, MRPS30, NCSTN, NDUFS4, NXN, OR7E7P,
P4HB, PCDHGC3, PCK2, PGRMC1, PRDX4, RBM15B, RETSAT, RPN1, SCAND3, SCRN2, SDR39U1, SLC25A20, SNX33, SPR, SPTAN1, SPTBN1, TMED2, TOR1AIP1, TXNDC12, UQCR10, VAV2, VPS33B, VTI1B, ZMAT2, ZNF229

Link: https://cellmodelpassports.sanger.ac.uk/passports/SIDM00405
